# glutamate receptor activity (GO:0008066)

Organism: Caenorhabditis elegans
Source: WormEnrichr library GO Molecular Function AutoRIF Predicted zscore
Set type: genes predicted for the term from their co-expression with genes already linked to it

Genes (200):
cmk-1 abts-3 unc-104 lgc-56 dmsr-8 ida-1 unc-13 cah-6 ubc-17 DH11.5 snt-4 arcp-1 nlp-8 clh-2 gar-1 Y54G2A.26 nep-11 ptl-1 olrn-1 nhr-1 dyn-1 ncx-4 rpy-1 apt-9 nep-26
ZC581.9 F54C9.7 cal-4 pde-3 ptp-3 klp-4 tbc-16 C29H12.6 kcnl-1 C26D10.6 nca-2 shl-1 K02F2.5 aexr-3 rimb-1 flp-9 gpcp-1 ilcr-1 twk-2 twk-17 slo-1 tbc-8 rhgf-1 nlp-18 daf-37
trp-2 unc-79 npr-3 rab-3 dop-1 F20A1.4 T28D6.5 npr-16 gbb-2 C03H5.6 cho-1 unc-77 pde-4 fmil-1 tpa-1 dop-2 unc-103 nlp-13 lev-10 F19C6.3 cest-19 pitp-1 kin-1 egl-2 flp-1
rga-6 madd-4 mpz-1 cab-1 lgc-39 dgk-5 pghm-1 dop-3 kvs-3 kcnl-3 unc-17 clip-1 cha-1 ZK265.7 eat-4 sol-1 T12A7.2 glb-25 ssr-2 cdka-1 qui-1 unc-7 lge-1 F21D12.3 gar-2
gbb-1 unc-80 tag-180 inx-1 jph-1 npr-2 unc-43 syd-1 scd-2 npr-7 unc-2 nrsn-1 nlp-14 dgk-3 sipa-1 glr-5 dop-5 camt-1 F28E10.1 prhg-1 nssp-70 jip-1 srsy-2 unc-10 sul-2
sad-1 H10E21.5 pdfr-1 drn-1 mfsd-6 ckr-2 glc-3 dmsr-1 bug-1 ccb-1 F20D6.8 glb-24 marc-5 unc-41 H01G02.3 F54G2.1 unc-18 ZK721.3 Y73F8A.5 aex-3 unc-25 arrd-6 W05H12.1 dgk-1 slo-2
egl-21 jnk-1 lim-9 seb-3 mgl-3 cpna-5 frm-8 amt-3 rgs-6 gpa-7 snt-1 nep-21 unc-9 unc-1 unc-14 acy-2 kcc-2 VM106R.1 npr-18 tyra-3 aat-5 rbf-1 frpr-9 pde-1 nrx-1
trk-1 unc-36 F10E7.9 K05F1.6 exp-2 snt-3 shk-1 sue-1 mec-1 tom-1 pll-1 pdf-1 daf-5 unc-58 kcnl-2 unc-73 sbt-1 arrd-17 F32B5.7 plc-1 lgc-58 tax-6 egl-8 lgc-46 hif-1
